ZKSCAN3 (Homo sapiens): relations recorded in MSigDB transcription factor motif sets

ZKSCAN3 has its expression controlled by STAT5A.